DNA recombination
Homo sapiens, Harmonizome dataset GO Biological Process Annotations 2025

Any process in which a new genotype is formed by reassortment of genes resulting in gene combinations different from those that were present in the parents. In eukaryotes genetic recombination can occur by chromosome assortment, intrachromosomal recombination, or nonreciprocal interchromosomal recombination. Intrachromosomal recombination occurs by crossing over. In bacteria it may occur by genetic transformation, conjugation, transduction, or F-duction. (Gene Ontology, GO_0006310)

Link: http://amigo.geneontology.org/amigo/term/GO:0006310
Set type: biological process
Association: gene-biological process associations from curated gene annotations
Measurement: association by literature curation

Genes (44):
ARTN BARD1 BLM BRCA1 BRIP1 ENDOG ERCC1 EXO1 GEN1 HDAC10 HID1 HMGB1 HMGB3 MRE11 MSH2 MSH3 POLR1A RAD21 RAD50 RAD51 RAD51B RAD51C RAD51D RAD52 RAD54B
RAD54L RAG1 RBBP8 RHNO1 RMI1 RMI2 RTEL1 SUPV3L1 THAP9 TOP3A TOP3B TOPBP1 TREX1 UHRF1 XRCC2 XRCC3 XRCC5 XRCC6 ZGRF1
